Gene list: hspa1b
Species: Homo sapiens
Database: Harmonizome dataset GeneRIF Biological Term Annotations
Description: heat shock 70kDa protein 1B. This intronless gene encodes a 70kDa heat shock protein which is a member of the heat shock protein 70 family. In conjuction with other heat shock proteins, this protein stabilizes existing proteins against aggregation and mediates the folding of newly translated proteins in the cytosol and in organelles. It is also involved in the ubiquitin-proteasome pathway through interaction with the AU-rich element RNA-binding protein 1. The gene is located in the major histocompatibility complex class III region, in a cluster with two closely related genes which encode similar proteins. [provided by RefSeq, Jul 2008] (NCBI Entrez Gene Database, 3304)
Set type: biological term
Association: gene-biological term associations from literature-supported statements describing functions of genes
Measurement: association by literature curation

Genes (5):
- HSPA1L (heat shock protein family A (Hsp70) member 1 like)
- HSPA1A (heat shock protein family A (Hsp70) member 1A)
- HSPA1B (heat shock protein family A (Hsp70) member 1B)
- AR (androgen receptor)
- TLR4 (toll like receptor 4)
